transforming growth factor beta1 production
Mus musculus, Gene Ontology annotations

The appearance of transforming growth factor-beta1 due to biosynthesis or secretion following a cellular stimulus, resulting in an increase in its intracellular or extracellular levels.

Identifier: GO:0032905
Synonyms: TGF-B1 production; TGFB1 production; transforming growth factor-beta1 production
Parent terms: is a transforming growth factor beta production
Aspect: biological process
Evidence codes: IEA electronic annotation; IMP mutant phenotype; ISO sequence orthology

Genes annotated directly (5):
- Col3a1 (collagen, type III, alpha 1): involved in, IMP PMID:24820199
- Fosl2 (fos-like antigen 2): involved in, IEA; ISO
- Il13 (interleukin 13): acts upstream of or within, ISO
- Il13ra2 (interleukin 13 receptor, alpha 2): acts upstream of or within, ISO
- Jun (Jun proto-oncogene, AP-1 transcription factor subunit): involved in, IEA; ISO
